Ceroid lipofuscinosis neuronal 2
Homo sapiens, Enrichr library Rare Diseases GeneRIF ARCHS4 Predictions

Set type: genes associated with a disease
Resource: https://www.ncbi.nlm.nih.gov/gene/about-generif

Genes (200):
ABCD1, ABHD12, ABR, ACP2, ACP5, ADA2, ADAP2, AGAP3, AMDHD2, AMPD3, ANXA11, AP1B1, AP5B1, AP5Z1, APOE, ARAP1, ARHGAP31, ARHGEF10L, ARHGEF11, ARHGEF2, ARL8A, ASAH1, ATP6AP1, ATP6V0C, ATP6V0D1,
ATP6V1B2, BCL3, C1QA, C1QC, C3AR1, C5AR1, CAPG, CCR1, CCR5, CCRL2, CD14, CD163, CD4, CD63, CD68, CD81, CD84, CEBPB, CHMP4B, CLCN7, CMKLR1, CREG1, CSF1R, CST3, CTSA,
CTSB, CTSD, CTSH, CTSL, CTSS, CTSZ, CXCL16, CYBB, CYP27A1, DAGLA, DNAJB2, DPP7, EHD1, EMILIN2, ENG, FAM20C, FCGRT, FOLR2, FPR3, FTH1, FTL, FUCA1, GAA, GAK, GAS7,
GBA1, GM2A, GNAI2, GNS, GPNMB, GPR84, GPX1, GRINA, GRN, HCK, HEXA, HEXB, HK3, HMOX1, HS1BP3, ICAM1, IFI30, IFNGR2, IGF2R, IRF5, KCNAB2, KCNK13, KIAA0930, LACC1, LAMP1,
LAPTM5, LGALS9, LGMN, LHFPL2, LILRB2, LILRB4, LILRB5, MAFB, MAN2B1, MAPKAPK2, METRNL, MGAT1, MINK1, MMP19, MMP9, MS4A4A, MYO9B, NAGLU, NAPA, NINJ1, NPC2, NPL, NR1H3, NUCB1, OGFR,
OSCAR, PDXK, PFKFB3, PI4K2A, PIK3R5, PILRA, PIP5K1C, PKD2L1, PLA2G7, PLAUR, PLD3, PLEKHM2, PLEKHO2, PLXND1, PNPLA6, PPARD, PSAP, RAB20, RAB35, RAB5C, RAB7B, RAPGEF1, RASSF4, RNASE1, RNH1,
RP11-295K3.1, RXRA, SCPEP1, SDF4, SEMA6B, SIGLEC1, SIGLEC9, SIRPA, SLAMF8, SLC15A3, SLC26A11, SLC36A1, SLC37A2, SLC43A2, SLC49A3, SLCO2B1, SPHK1, SPI1, SQOR, SRC, STAB1, TBC1D2, TCIRG1, TFE3, TMBIM1,
TMEM127, TMEM51, TNFRSF14, TNFRSF1B, TNFSF13, TNIP1, TNS3, TOLLIP, TOM1, TPCN1, TPP1, TPRA1, TREM2, TRPM2, TSPAN4, TTYH3, TYMP, TYROBP, UAP1L1, UNC93B1, USF2, VAC14, VSIG4, WBP2, WDR81
